Organism: Homo sapiens
Source: Enrichr library DepMap CRISPR GeneDependency CellLines 2023
Set type: genes whose CRISPR knockout reduces the fitness of a cancer cell line
Resource: https://depmap.org/

Genes (289):
ABHD11 ACSL3 ADAT3 AKIRIN1 AKR1B15 ALG10B ALG12 APC2 ARF6 ARHGAP11A ARHGEF33 ARHGEF5 ARMC10 ARPP19 ATP13A1 ATP23 ATP5MC1 ATP5MK BIRC6 C1QTNF4 C2orf68 CASC3 CCDC137 CCDC17 CD276
CDK2AP1 CDK6 CEP97 CEPT1 CHD8 CHKA CHTF18 CIAO2A CIRSR CITED4 CKS2 CLDN19 CLK2 CNOT7 CNOT9 COA5 CORO1A COX5B CPAMD8 CS CUL2 DAXX DDX28 DEFB129 DHRS4
DLGAP5 DLX3 DPEP3 DPM2 DPM3 DRAP1 EFNA3 EIF3L EIF5B ENDOG ENSA EPOP ERBB2 EXTL2 FAAP20 FADD FAF2 FAM50A FAR2 FBLIM1 FERMT2 FGFBP3 FOXO3B GABPB2 GART
GNAQ GOLGA6B GOLGA6D GOLGA8R GPATCH1 H1-2 H3C1 H3C4 H4C7 HAP1 HAPSTR1 HEXIM1 HIKESHI HJV HNRNPUL2 HOXB8 HOXD13 HSF1 HSPA6 ICE2 IDH3A IGFBP3 INHBE INTS10 JMJD6
KATNB1 KCNJ9 KIAA1143 KIF14 KIF18B KIFBP KLF16 KLF5 KLHDC8A KMT5B KNTC1 KRAS KRTAP10-1 KRTAP10-9 L3HYPDH LAMTOR4 LCTL LEMD2 LGALS9B LMTK2 LNPEP LRFN3 LSM12 LSM14A LST1
MAFF MAPK15 MARCHF6 MARVELD3 MBIP MED16 MED19 MEIOC METTL17 MEX3A MIX23 MOG MRPL17 MRPL24 MRPL54 MRPL9 MRPS18B MRPS31 MRPS6 MT1X MT2A MTFP1 MYO9B NAA30 NAA38
NAMPT NDE1 NDUFA8 NDUFAF4 NDUFB4 NDUFS7 NFKBIE NME2 NOL3 NPB NQO1 NR2F6 NSMCE4A NUDT16L1 NUFIP2 NXT1 OR10A4 OR4K1 OR5A2 OS9 P2RX2 PAQR6 PCED1B PCNX3 PDSS1
PEX6 PGAP6 PIK3CA PIK3R4 PKLR PLEKHJ1 POM121 PPCS PPP1R3E PPP2R5B PRPF39 PTBP1 PTCH2 PTGES2 PTK2 PTMS PUM2 PYURF RAB10 RAB6A RARS2 RASD2 RBM10 RELA RGP1
RHBDF1 RHOF RICTOR RILP RNF168 RPP25L RRAGA RRP36 RXRA S100A14 S1PR5 SCARF1 SCNM1 SCYL1 SEPHS2 SEPSECS SETD2 SETDB1 SGCE SIGLEC11 SIPA1 SLC25A38 SLC2A1 SLC39A10 SLC3A2
SLC44A3 SLC4A5 SLC5A5 SLC7A5 SLFNL1 SLMAP SMIM3 SNAP29 SOWAHC SOX2 SP7 SPHK1 SPINT1 SPMAP1 STAMBP STT3A SUZ12 SVBP TACC3 TADA1 TBC1D10B TECR TEFM TEKT2 THEM5
TIMM17A TLN1 TMEM167A TMEM235 TMEM270 TNS2 TOR1AIP2 TOX4 TPRKB TRIM17 TTC19 TUBB4B TUBG2 TUSC2 TXNRD1 UBAP2L UBE2Z UBR5 UFM1 UGP2 UQCC1 UQCRQ USB1 VOPP1 VPS4A
VWA5B2 WAC WDR48 WWTR1 YAP1 YEATS2 ZFP36L2 ZMYND8 ZNF106 ZNF143 ZNF469 ZNF511 ZNF687 ZNG1A

Gene set: SNU-46
